Organism: Homo sapiens
Source: ChEA3 tissue library, brain
Content: genes co-expressed with the factor in samples of this tissue

Co-expressed genes (300):
LMX1A, GPC2, PEG10, PITX2, CDC20B, MAP6, TUBB2B, MAPK15, SBK1, SULF1, GOLGA6A, PLPPR3, GSTA3, DPYSL5, CIMIP1, GABRR1, TEKT1, RP11-678G14.5, TLX3, KIF21B, TPH1, FERD3L, DPYSL3, KDM6B, C1QL4,
GOLGA6D, MTR, FOXJ1, SULF2, FOXA1, PRR29, CACNA1H, DRC1, MAGED4B, XXBAC-BPGBPG24O18.1, DDC, GRIN2D, INA, CROCC2, CTD-2587H24.4, TFAP2B, SPAG6, CRMP1, EBF3, DCC, CYTH2, CELF3, LMNA, DOT1L, AC016907.2,
MAGED4, PTPRO, CTD-2575K13.6, ANKRD66, EFNA2, CFAP126, MMP15, PPP1R15A, SLC18A1, MATCAP1, VAT1, CACNG4, VANGL2, MAB21L2, ZMIZ1, MCIDAS, RPRM, PLXNA3, POU2F2, CIMAP3, GSE1, GNG2, AC138517.6, NREP, PCSK1,
TUBB3, TTYH3, ZSWIM4, IGSF3, SMPD3, CD24, DDX39B, CSNK1E, BMP7, EIF4G2, PLXNA1, MARCKSL1, FREM1, RBFOX2, DCHS1, GLYATL3, WLS, MTHFR, CGA, FXYD3, SCRT2, PHF21B, CRACD, DNAI2, H2AP,
ACTG1, APC2, FNBP1L, ARMC3, CACNA2D2, IGLON5, COL2A1, TFAP2A, GOLGA2P7, NPEPPS, CCDC40, ARHGAP33, CCNO, ZMYND10, PCDHGB6, TFF3, OR1B1, PBX1, MN1, DBN1, SLC35E2B, CAPSL, SLC44A2, DLK1, TRIM67,
WDR6, DDR1, SIX2, NKX1-1, NCAM1, SAXO4, GMIP, MEST, RP11-546B8.6, PCDHGB4, CPXM1, FAM216B, CLIC6, NMS, GPR173, FAM90A6P, DYNLT5, MAGED1, NOVA2, ST8SIA2, CFAP99, RSPH1, NSG1, RAI1, ELAVL3,
RP11-492C2.1, MYT1, PCDHB2, STRN4, B4GALNT4, DLG5, MICB, PBX3, CAPZA3, GRAMD1A, SMARCA4, NKAIN1, MTCO3P42, PRPS1L1, TLCD3B, AGRN, BASP1, GP2, CCNL2, LBH, SEMA6C, POLR2A, MAP3K19, LRRC71, NDUFAF4P2,
CAMSAP3, ATAT1, PBX2, CD164L2, MORF4L1P7, FBN3, LRRC46, CFAP43, AUTS2, SLIT1, CFAP77, TRO, DDAH2, RP11-93B21.1, CHRNA4, CELSR3, CFAP157, NNAT, C1QTNF8, C1QL1, BAG6, CBFA2T2, CARMIL3, ILF3, JUND,
TUBB, VWA3A, WDR38, GLRA2, OR7E1P, ROBO3, EVL, DMPK, POU4F1, POU4F2, CFAP45, VGF, EEF2, FSCN1, L1CAM, MAST2, WDR90, SHC2, GDAP1L1, ADAMTS7, EFNB3, LZTS1, ADGRG1, AGR3, RAB3B,
SLC43A2, GAS2L2, PAM, TH, ADAMTS15, RP11-206L10.2, ASNSP6, MAB21L1, PPP1R18, PLD3, UBA1, RETNLB, COL18A1, PRRC2B, CAMSAP1, SSBP3, HNRNPA0, PTPRS, IFT140, GPR153, PRRT4, ZNF697, EBF1, CCDC78, IGFBP2,
SDC3, CFAP65, MAGED2, PODXL2, EPHB2, CT476828.21, CT476828.5, AFAP1, RPS3AP24, HCN3, DISP3, VAV2, PRKCSH, OBSL1, MMP10, PLXNB2, ANO8, FAM171A2, SLC7A6, CMIP, RGL2, WSB1, CFAP52, PTP4A1, SAMD5,
LRRN2, INSM1, PITPNM1, TRIM28, LDB1, ADAMTS10, DNAAF1, RGMB, PKIA, STOML3, NPC1L1, VWA5A, DOK4, UNCX, LHX1, HCN4, YWHAQ, NYNRIN, MLLT11, CFAP70, MIDN, SYT13, SLC25A29, NLGN2, PTPRF

Transcription factor: LMX1B (LIM homeobox transcription factor 1 beta)
